Organism: Homo sapiens
Source: CellMarker 2.0
Tissue: Ascites
Condition: normal

Marker genes (2):
- CD4 (CD4 molecule): experiment (PMID 2056223)
- CD8A (CD8 subunit alpha): reported as CD8; experiment (PMID 2056223)

Cell type: T cell, Ascites
Cell Ontology: CL:0000084
Papers: [The effect of intraperitoneal administration of OK-432 with recombinant interleukin-2 to patients with peritonitis carcinomatosa of recurrent gynecological cancer and changes in ascitic lymphocyte subsets]. Nihon Sanka Fujinka Gakkai zasshi 1991 (PMID 2056223)
